GO term: Dbf4-dependent protein kinase complex
Species: Saccharomyces cerevisiae S288C
Database: Gene Ontology annotations
Description: A heterodimeric protein complex required for the activation of DNA replication origins; comprises a catalytic subunit and a regulatory subunit (in Saccharomyces, Cdc7p and Dbf4p, respectively); complexes identified in other species generally contain proteins related to the Saccharomyces proteins.
Identifier: GO:0031431
Synonyms: DDK
Parent terms: is a nuclear protein-containing complex; is a serine/threonine protein kinase complex
Aspect: cellular component
Evidence codes: IBA biological aspect of ancestor; IDA direct assay; IEA electronic annotation; IGI genetic interaction; IPI physical interaction

Genes annotated directly (2):
- CDC7 (serine/threonine protein kinase CDC7): part of, IPI PMID:19013276; IDA PMID:19692334; IGI with DBF4 PMID:8474449; IPI with DBF4 PMID:8474449; 1 more
- DBF4 (protein serine/threonine kinase activating protein DBF4): part of, IPI PMID:19013276; IDA PMID:19692334; IGI with CDC7 PMID:8474449; IPI with CDC7 PMID:8474449; 2 more
